magnesium ion transport
Aspergillus nidulans FGSC A4, Gene Ontology annotations

The directed movement of magnesium (Mg) ions into, out of or within a cell, or between cells, by means of some agent such as a transporter or pore.

Identifier: GO:0015693
Parent terms: is a metal ion transport
Child terms with annotated genes: magnesium ion transmembrane transport (11)
Aspect: biological process
Evidence codes: IBA biological aspect of ancestor; IEA electronic annotation

Genes annotated directly (4):
- ANIA_00924 (DUF803 domain membrane protein): involved in, IBA; IEA
- ANIA_02218 (DUF803 domain membrane protein): involved in, IBA; IEA
- ANIA_06299 (DUF803 domain membrane protein): involved in, IBA; IEA
- ANIA_06690 (putative mitochondrial carrier protein): involved in, IEA

Further genes annotated to more specific terms (7):
- ANIA_03231 (magnesium transporter CorA family protein)
- ANIA_00042 (putative CorA family metal ion transporter)
- ANIA_06940 (magnesium transporter CorA family protein)
- ANIA_07826 (CorA family magnesium transporter)
- ANIA_11138 (magnesium transporter CorA family protein)
- ANIA_11107 (CorA family magnesium transporter)
- ANIA_05856 (uncharacterized protein)
